protein aggregate center
Nakaseomyces glabratus CBS 138, Gene Ontology annotations

Reversible aggregate of misfolded proteins and chaperones formed to shield thermosensitive proteins from degradation until conditions allow disaggregation and refolding.

Identifier: GO:0140453
Synonyms: protein aggregate centre
Parent terms: is a intracellular membraneless organelle
Aspect: cellular component
Evidence codes: IEA electronic annotation

Genes annotated directly: located in, IEA (14):
- CAGL0B04807g
- CAGL0C05423g
- CAGL0F03729g
- CAGL0G00154g
- CAGL0G03883g
- CAGL0I03344g
- HSC82 (Hsp90 family chaperone HSC82)
- PDR13
- RHO1 (Rho family GTPase RHO1)
- SSA3
- SSB1 (Hsp70 family ATPase SSB1)
- SSB2 (Hsp70 family ATPase SSB2)
- URA3 (orotidine-5'-phosphate decarboxylase)
- YDJ1 (type I HSP40 co-chaperone YDJ1)
